Set: MP_SENSORINEURAL_HEARING_IMPAIRMENT
Species: Mus musculus
Database: MSigDB 2026.2.Mm, Mammalian Phenotype Ontology
Description: a form of hearing impairment due to a lesion of the auditory division of cranial nerve VIII or the inner ear
Exact source: MP:0006329

Members (41):
- Gabra5 (gamma-aminobutyric acid type A receptor subunit alpha 5)
- Scarb2 (scavenger receptor class B, member 2)
- Ndp (Norrie disease (pseudoglioma) (human))
- Wbp2 (WW domain binding protein 2)
- Tmtc4 (transmembrane and tetratricopeptide repeat containing 4)
- Map1b (microtubule-associated protein 1B)
- Chd7 (chromodomain helicase DNA binding protein 7)
- Emx2 (empty spiracles homeobox 2)
- Pou4f3 (POU domain, class 4, transcription factor 3)
- Kcnma1 (potassium large conductance calcium-activated channel, subfamily M, alpha member 1)
- Gata3 (GATA binding protein 3)
- Slc12a6 (solute carrier family 12, member 6)
- Pou3f4 (POU domain, class 3, transcription factor 4)
- Ngfr (nerve growth factor receptor (TNFR superfamily, member 16))
- Large1 (LARGE xylosyl- and glucuronyltransferase 1)
- Psap (prosaposin)
- Cdc14a (CDC14 cell division cycle 14A)
- Slc7a14 (solute carrier family 7 (cationic amino acid transporter, y+ system), member 14)
- Myo7a (myosin VIIA)
- Cacna1d (calcium channel, voltage-dependent, L type, alpha 1D subunit)
- Gjb6 (gap junction protein, beta 6)
- Col4a3 (collagen, type IV, alpha 3)
- Thrb (thyroid hormone receptor beta)
- Mpv17 (MpV17 mitochondrial inner membrane protein)
- Col11a2 (collagen, type XI, alpha 2)
- Gabrb2 (gamma-aminobutyric acid type A receptor subunit beta 2)
- Slc19a2 (solute carrier family 19 (thiamine transporter), member 2)
- Idua (iduronidase, alpha-L)
- Kcnq4 (potassium voltage-gated channel, subfamily Q, member 4)
- Gabrb3 (GABRB3, gamma-aminobutyric acid type A receptor subunit beta 3)
- Slc44a2 (solute carrier family 44, member 2)
- Slc26a4 (solute carrier family 26, member 4)
- Ildr1 (immunoglobulin-like domain containing receptor 1)
- Atp2b2 (ATPase, Ca++ transporting, plasma membrane 2)
- Synj2 (synaptojanin 2)
- Cdkn2d (cyclin dependent kinase inhibitor 2D)
- Slc17a8 (solute carrier family 17 (sodium-dependent inorganic phosphate cotransporter), member 8)
- Col4a4 (collagen, type IV, alpha 4)
- Igf1 (insulin-like growth factor 1)
- Fgfr3 (fibroblast growth factor receptor 3)
- Crmp1 (collapsin response mediator protein 1)
